# ITPKA

Organism: Homo sapiens
Source: Harmonizome dataset NURSA Protein-Protein Interactions
Set type: interacting protein
Association: protein-protein associations by co-occurrence of proteins in complexes recovered using IP-MS
Measurement: protein complex by immuno-precipitation followed by mass spectrometry

inositol-trisphosphate 3-kinase A. Regulates inositol phosphate metabolism by phosphorylation of second messenger inositol 1,4,5-trisphosphate to Ins(1,3,4,5)P4. The activity of the inositol 1,4,5-trisphosphate 3-kinase is responsible for regulating the levels of a large number of inositol polyphosphates that are important in cellular signaling. Both calcium/calmodulin and protein phosphorylation mechanisms control its activity. It is also a substrate for the cyclic AMP-dependent protein kinase, calcium/calmodulin- dependent protein kinase II, and protein kinase C in vitro.[provided by RefSeq, Apr 2011] (NCBI Entrez Gene Database, 3706)

Genes (6):
- VPS13B (vacuolar protein sorting 13 homolog B)
- AFAP1L2 (actin filament associated protein 1 like 2)
- CLPP (caseinolytic mitochondrial matrix peptidase proteolytic subunit)
- TYK2 (tyrosine kinase 2)
- FGF20 (fibroblast growth factor 20)
- COX4I1 (cytochrome c oxidase subunit 4I1)

Link: http://www.ncbi.nlm.nih.gov/gene/3706
